Organism: Homo sapiens
Source: miEAA, miRPathDB GO Molecular function mature

microRNAs (1):
hsa-miR-1224-3p

microRNA set: ADP-sugar diphosphatase activity
